Organism: Rattus norvegicus
Source: miEAA, miRBase Seed family mature

microRNAs (1):
- rno-miR-129-5p

microRNA set: UUUUUGC
